Organism: Caenorhabditis elegans
Source: Gene Ontology annotations
Aspect: biological process
Evidence codes: IBA biological aspect of ancestor; IDA direct assay; IMP mutant phenotype; ISS sequence or structural similarity

Genes annotated directly (2):
- cho-1 (High-affinity choline transporter 1): involved in, IBA; ISS PMID:10649566
- cha-1 (Choline O-acetyltransferase): involved in, IDA PMID:3964827; IMP PMID:7498734; IBA

GO term: acetylcholine biosynthetic process
The chemical reactions and pathways resulting in the formation of acetylcholine, the acetic acid ester of the organic base choline.
Identifier: GO:0008292
Synonyms: acetylcholine anabolism; acetylcholine biosynthesis; acetylcholine formation; acetylcholine synthesis
Parent terms: is a acetylcholine metabolic process; is a biosynthetic process
